# TMEM11

Organism: Homo sapiens
Source: miEAA, NPInter mature

microRNAs (16):
hsa-miR-105-3p, hsa-miR-1184, hsa-miR-1827, hsa-miR-186-3p, hsa-miR-296-3p, hsa-miR-3184-5p, hsa-miR-3186-3p, hsa-miR-363-3p, hsa-miR-423-3p, hsa-miR-423-5p, hsa-miR-509-3p, hsa-miR-574-3p, hsa-miR-608, hsa-miR-665, hsa-miR-765, hsa-miR-940
